Organism: Homo sapiens
Source: CellMarker 2.0
Tissue: Blood
Condition: normal

Marker genes (33):
- CD3D (CD3 delta subunit of T-cell receptor complex): experiment (PMID 32854757, 34484194)
- CD45RO: experiment (PMID 30885223)
- ITGA4 (integrin subunit alpha 4): review (PMID 30953162)
- BACH2 (BACH transcriptional regulator 2): experiment (PMID 33976194)
- BATF (basic leucine zipper ATF-like transcription factor): experiment (PMID 33976194)
- GBP2 (guanylate binding protein 2): experiment (PMID 32351704)
- PTKN2: experiment (PMID 32796814)
- IL2RA (interleukin 2 receptor subunit alpha): reported as CD25; experiment (PMID 30885223, 31326977, 31697649, 32351704, 32362325, 32783915, 32796814, 33584717, 33688002, 34447372, 34484194, 34488453); review (PMID 30953162)
- IL-2RA: experiment (PMID 32580776)
- ENTPD1 (ectonucleoside triphosphate diphosphohydrolase 1): reported as CD39; experiment (PMID 31134091)
- FOXP3 (forkhead box P3): experiment (PMID 32707035)
- CORO1B (coronin 1B): experiment (PMID 32351704)
- TNFRSF4 (TNF receptor superfamily member 4): experiment (PMID 32783915)
- IL5RA (interleukin 5 receptor subunit alpha): reported as CD125; experiment (PMID 35386690)
- TIGIT (T cell immunoreceptor with Ig and ITIM domains): experiment (PMID 32580776, 32783915, 33976194, 35213211)
- ICA1 (islet cell autoantigen 1): experiment (PMID 32351704)
- ARID5B (AT-rich interaction domain 5B): experiment (PMID 32351704)
- CD3: experiment (PMID 30885223, 31326977, 33584717, 34447372, 35027754, 35185925, 35386690)
- FANK1 (fibronectin type III and ankyrin repeat domains 1): experiment (PMID 32351704)
- IKZF2 (IKAROS family zinc finger 2): experiment (PMID 32580776, 32783915, 32796814, 35213211)
- CD3E (CD3 epsilon subunit of T-cell receptor complex): experiment (PMID 32796814)
- ICOS (inducible T cell costimulator): experiment (PMID 33976194)
- CDC25B (cell division cycle 25B): experiment (PMID 32796814)
- S1PR4 (sphingosine-1-phosphate receptor 4): experiment (PMID 32796814)
- IL7R (interleukin 7 receptor): reported as CD127; experiment (PMID 30569273); review (PMID 30953162)
- RTKN2 (rhotekin 2): experiment (PMID 32351704, 33602930)
- CD4 (CD4 molecule): experiment (PMID 30569273, 30885223, 31326977, 32707035, 32796814, 33688002, 34447372, 34488453, 34925369, 35027754, 35185925, 35386690)
- CTLA: review (PMID 30953162)
- TNFRSF18 (TNF receptor superfamily member 18): reported as GITR; review (PMID 30953162)
- IL10RA (interleukin 10 receptor subunit alpha): experiment (PMID 32796814)
- CTLA4 (cytotoxic T-lymphocyte associated protein 4): reported as CTLA-4; experiment (PMID 32351704, 32362325, 32580776, 33976194)
- PRDM1 (PR/SET domain 1): experiment (PMID 33976194)
- CCR7 (C-C motif chemokine receptor 7): experiment (PMID 30885223)

Cell type: Regulatory T(Treg) cell, Blood
Cell Ontology: CL:0000815
Papers: Treatment of type 1 diabetes with teplizumab: clinical and immunological follow-up after 7 years from diagnosis. Diabetologia 2019 (PMID 30569273) | Expansion and activation of distinct central memory T lymphocyte subsets in complex regional pain syndrome. Journal of neuroinflammation 2019 (PMID 30885223) | Treg cells in autoimmunity: from identification to Treg-based therapies. Seminars in immunopathology 2019 (PMID 30953162) | A T Cell Suppressive Circuitry Mediated by CD39 and Regulated by ShcC/Rai Is Induced in Astrocytes by Encephalitogenic T Cells. Frontiers in immunology 2019 (PMID 31134091) | Highly differentiated cytotoxic T cells in inclusion body myositis. Brain : a journal of neurology 2019 (PMID 31326977) | Multimodal single-cell approaches shed light on T cell heterogeneity. Current opinion in immunology 2019 (PMID 31430664) | Follicular T helper(Th) cell shape the HCV-specific CD4+ T cell repertoire after virus elimination. The Journal of clinical investigation 2019 (PMID 31697649) | Single-cell RNA sequencing reveals the heterogeneity of liver-resident immune cells in human. Cell discovery 2020 (PMID 32351704)
